microRNA set: UGCCUAC
Species: Rattus norvegicus
Database: miEAA, miRBase Seed family mature

microRNAs (2):
- rno-miR-24-1-5p
- rno-miR-24-2-5p
